intracellular zinc ion homeostasis
Escherichia coli K-12, Gene Ontology annotations

A homeostatic process involved in the maintenance of a steady state level of zinc ions within a cell.

Identifier: GO:0006882
Synonyms: cellular zinc ion homeostasis
Parent terms: is a intracellular monoatomic cation homeostasis; is a inorganic ion homeostasis
Aspect: biological process
Evidence codes: IBA biological aspect of ancestor; IC inferred by curator; IDA direct assay; IEP expression pattern

Genes annotated directly (3):
- fieF (Zn(2(+))/Fe(2(+))/Cd(2(+)) exporter): involved in, IEP PMID:11443104; IBA
- zinT (metal-binding protein ZinT): acts upstream of or within, IDA PMID:17931600
- zntA (Zn(2(+))/Cd(2(+))/Pb(2(+)) exporting P-type ATPase): acts upstream of or within, IC PMID:10964935
